# neural crest cell fate commitment

Organism: Bos taurus
Source: Gene Ontology annotations
Aspect: biological process
Evidence codes: IEA electronic annotation

The process in which a cell becomes committed to become a neural crest cell.

Genes annotated directly (2):
- EDN1 (endothelin 1): involved in, IEA
- EDNRA (endothelin receptor type A): involved in, IEA

Identifier: GO:0014034
Parent terms: is a stem cell fate commitment; part of neural crest formation; part of neural crest cell differentiation
